microRNA set: proepicardium development (GO:0003342)
Species: Homo sapiens
Database: miEAA, GO Annotations indirect mature

microRNAs (51):
- hsa-miR-204-5p
- hsa-miR-6831-5p
- hsa-miR-6795-3p
- hsa-miR-8063
- hsa-miR-4646-5p
- hsa-miR-490-3p
- hsa-miR-216a-3p
- hsa-let-7g-5p
- hsa-miR-135b-5p
- hsa-miR-3681-3p
- hsa-miR-3156-5p
- hsa-miR-4643
- hsa-miR-6888-3p
- hsa-miR-140-5p
- hsa-miR-1343-3p
- hsa-miR-181c-5p
- hsa-miR-3927-3p
- hsa-miR-6739-5p
- hsa-let-7f-5p
- hsa-miR-130a-3p
- hsa-miR-6887-3p
- hsa-miR-204-3p
- hsa-miR-466
- hsa-miR-8083
- hsa-miR-4789-3p
- hsa-miR-199a-5p
- hsa-let-7d-5p
- hsa-miR-939-3p
- hsa-miR-6826-3p
- hsa-miR-202-5p
- hsa-miR-3153
- hsa-miR-27b-3p
- hsa-miR-6733-5p
- hsa-miR-379-5p
- hsa-miR-376c-3p
- hsa-miR-4668-5p
- hsa-miR-20a-5p
- hsa-let-7c-5p
- hsa-miR-6852-5p
- hsa-miR-142-3p
- hsa-miR-98-5p
- hsa-miR-128-3p
- hsa-miR-27a-3p
- hsa-miR-6783-3p
- hsa-let-7b-5p
- hsa-miR-1283
- hsa-miR-4480
- hsa-miR-3529-5p
- hsa-miR-6742-3p
- hsa-miR-181a-5p
- hsa-miR-101-3p
